GO term: negative regulation of calcium ion import into sarcoplasmic reticulum
Species: Homo sapiens
Database: Gene Ontology annotations
Description: Any process that stops, prevents or reduces the frequency, rate or extent of calcium ion import into sarcoplasmic reticulum.
Identifier: GO:1902081
Synonyms: down regulation of calcium ion import into sarcoplasmic reticulum; down-regulation of calcium ion import into sarcoplasmic reticulum; downregulation of calcium ion import into sarcoplasmic reticulum
Parent terms: is a negative regulation of intracellular transport; is a negative regulation of calcium ion transport; is a regulation of calcium ion import into sarcoplasmic reticulum
Regulates: negatively regulates calcium ion import into sarcoplasmic reticulum
Aspect: biological process
Evidence codes: IBA biological aspect of ancestor; IDA direct assay; IEA electronic annotation; ISS sequence or structural similarity

Genes annotated directly (3):
- SLN (sarcolipin): involved in, ISS PMID:12032137
- MRLN (myoregulin): involved in, ISS
- PLN (phospholamban): involved in, IDA PMID:19708671; ISS; IBA; IEA; 1 more
